cleavage body
Macaca mulatta, Gene Ontology annotations

A nuclear body that contains proteins involved in pre-mRNA 3'-end cleavage and polyadenylation, such as DDX1, CSTF2 and CPSFs, as well as the transcription factors TFIIE and TFIIF. Cleavage bodies are localized adjacent to Cajal bodies and are involved in mRNA3'-end processing.

Identifier: GO:0071920
Parent terms: is a nuclear body
Aspect: cellular component
Evidence codes: IEA electronic annotation

Genes annotated directly (2):
- CSTF2 (cleavage stimulation factor subunit 2): located in, IEA
- DDX1 (DEAD-box helicase 1): located in, IEA
